otopalatodigital syndrome type 2
Xenopus laevis, Alliance of Genome Resources disease annotations

An otopalatodigital syndrome spectrum disorder characterized by disabling skeletal anomalies and variable malformations in the hindbrain, heart, intestines, and kidneys that frequently lead to perinatal death in males and less severe phenotypes in females that has material basis in hemizygous or heterozygous mutation in exons 3, 4, or 5 in males or exons 28 or 29 in females of the FLNA gene on chromosome Xq28.

Identifier: DOID:0111784
Synonyms: Andre syndrome; Faciopalatoosseous syndrome; FPO; OPD2; OPD II Syndrome; OPD Syndrome 2
Parent terms: is a X-linked dominant disease; is a otopalatodigital syndrome spectrum disorder
Evidence codes: IEA electronic annotation

Associated genes (2):
- flna.L (filamin A L homeolog): implicated via orthology, IEA based on FLNA (Hsa)
- flna.S (filamin A S homeolog): implicated via orthology, IEA based on FLNA (Hsa)
